acute chest syndrome
Homo sapiens, Harmonizome dataset DISEASES Text-mining Gene-Disease Association Evidence Scores

A lung disease that involves a vasoocclusive crisis of the pulmonary vasculature seen in patients with sickle cell anemia. The crisis is initiated by a lung infection, and the resulting inflammation and loss of oxygen tension leads to sickling of red cells and further vasoocclusion. The disease has_symptom fever, has_symptom pleuritic chest pain, has_symptom tachypnea, has_symptom cough, has_symptom hypoxemia, has_symptom marked leukocytosis, and has_symptom diffuse infiltrates on chest radiograph. (Human Disease Ontology, DOID_1584)

Set type: disease
Association: gene-disease associations from automated text-mining of biomedical literature
Measurement: association by text-mining

Genes (41):
PLA2G10, PHC3, PLA2G2A, ART4, HBB, COMMD7, PLA2G1B, KEL, SUDS3, CYGB, HBD, HBA1, GBA2, HBA2, DENND2B, FZD5, VCAM1, SCN2A, PTBP2, PTBP1, FYB1, HBG2, NOS3, PGF, WAPL,
ARHGEF1, HPX, G6PD, TNNI3, HLA-C, GOT1, GOT2, EDN1, ST8SIA2, ERAS, CD163, CXCL8, ACE, THBS1, MTHFR, MNX1
